determination of pancreatic left/right asymmetry
Canis lupus familiaris, Gene Ontology annotations

Determination of the asymmetric location of the pancreas with respect to the left and right halves of the organism.

Identifier: GO:0035469
Parent terms: is a determination of left/right symmetry; part of pancreas development
Aspect: biological process
Evidence codes: IEA electronic annotation

Genes annotated directly (3):
- CCDC40 (coiled-coil domain 40 molecular ruler complex subunit): involved in, IEA
- DNAAF1 (dynein axonemal assembly factor 1): involved in, IEA
- NPHP3 (nephrocystin 3): involved in, IEA
